Organism: Candida albicans SC5314
Source: Gene Ontology annotations
Aspect: molecular function
Evidence codes: IEA electronic annotation

Genes annotated directly (1):
- ISC1 (inositol phosphosphingolipid phospholipase): enables, IEA

GO term: mannosyl-inositol phosphorylceramide phospholipase activity
Catalysis of the reaction: mannosyl-inositol phosphorylceramide + H2O = C26-phytoceramide + mannosylphosphorylinositol.
Identifier: GO:0052714
Parent terms: is a inositol phosphorylceramide phospholipase activity
